microRNA set: Ribosome biogenesis in eukaryotes
Species: Homo sapiens
Database: miEAA, KEGG mature

microRNAs (1043):
hsa-miR-365a-5p, hsa-miR-6749-3p, hsa-miR-1183, hsa-miR-3202, hsa-miR-6132, hsa-miR-762, hsa-miR-6849-3p, hsa-miR-6748-5p, hsa-miR-4421, hsa-miR-3064-5p, hsa-miR-6771-3p, hsa-miR-4517, hsa-miR-4503, hsa-miR-619-5p, hsa-miR-5683, hsa-miR-1268b, hsa-miR-483-3p, hsa-miR-7108-3p, hsa-miR-1237-5p, hsa-miR-3675-3p, hsa-miR-4659b-3p, hsa-miR-19b-3p, hsa-miR-4789-3p, hsa-miR-6507-5p, hsa-miR-3165,
hsa-miR-16-5p, hsa-miR-1295b-3p, hsa-miR-6862-3p, hsa-miR-558, hsa-miR-200a-3p, hsa-miR-1302, hsa-miR-6827-3p, hsa-miR-5006-5p, hsa-miR-6734-3p, hsa-miR-6504-5p, hsa-miR-4659a-3p, hsa-miR-34a-5p, hsa-miR-6816-3p, hsa-miR-548ai, hsa-miR-363-5p, hsa-miR-6769a-5p, hsa-miR-103a-3p, hsa-miR-3681-5p, hsa-miR-4446-3p, hsa-miR-552-5p, hsa-miR-889-3p, hsa-miR-892c-5p, hsa-miR-5581-3p, hsa-miR-4649-5p, hsa-miR-766-3p,
hsa-miR-6876-5p, hsa-miR-573, hsa-miR-107, hsa-miR-4537, hsa-miR-5787, hsa-miR-890, hsa-miR-29a-3p, hsa-miR-143-3p, hsa-miR-548an, hsa-miR-6817-3p, hsa-miR-30c-1-3p, hsa-miR-6744-5p, hsa-miR-556-5p, hsa-miR-548t-5p, hsa-miR-941, hsa-miR-6833-3p, hsa-miR-6852-3p, hsa-miR-2392, hsa-miR-8073, hsa-miR-4472, hsa-miR-106b-3p, hsa-miR-136-5p, hsa-miR-367-3p, hsa-miR-664b-3p, hsa-miR-6722-3p,
hsa-miR-4793-5p, hsa-miR-6795-5p, hsa-miR-4495, hsa-miR-648, hsa-miR-6858-5p, hsa-miR-548aq-3p, hsa-miR-3606-3p, hsa-miR-6499-3p, hsa-miR-199b-5p, hsa-miR-1180-3p, hsa-miR-8085, hsa-miR-4492, hsa-miR-1260a, hsa-miR-100-5p, hsa-miR-1277-5p, hsa-miR-374a-5p, hsa-miR-603, hsa-miR-1178-5p, hsa-miR-153-5p, hsa-miR-1226-5p, hsa-miR-6502-3p, hsa-miR-526b-3p, hsa-miR-1261, hsa-miR-6888-5p, hsa-miR-504-5p,
hsa-miR-606, hsa-miR-8061, hsa-miR-3151-5p, hsa-miR-6736-3p, hsa-miR-223-5p, hsa-miR-548ba, hsa-miR-6792-3p, hsa-miR-6807-5p, hsa-miR-4462, hsa-miR-335-3p, hsa-miR-342-3p, hsa-miR-20a-5p, hsa-miR-5706, hsa-miR-8089, hsa-miR-1909-3p, hsa-miR-4684-5p, hsa-miR-3123, hsa-miR-7974, hsa-miR-135b-3p, hsa-miR-4701-5p, hsa-miR-4445-5p, hsa-miR-3190-3p, hsa-miR-1268a, hsa-miR-6848-5p, hsa-miR-193b-5p,
hsa-miR-652-3p, hsa-miR-3126-5p, hsa-miR-18a-5p, hsa-miR-6732-5p, hsa-miR-6786-5p, hsa-miR-206, hsa-miR-5047, hsa-miR-4722-5p, hsa-miR-4436a, hsa-miR-18b-5p, hsa-miR-4272, hsa-miR-767-5p, hsa-miR-3679-5p, hsa-miR-3158-5p, hsa-miR-520d-5p, hsa-miR-6820-5p, hsa-miR-615-3p, hsa-let-7b-5p, hsa-miR-197-3p, hsa-miR-4510, hsa-miR-658, hsa-miR-20b-5p, hsa-miR-3188, hsa-miR-3176, hsa-miR-219b-5p,
hsa-miR-6864-3p, hsa-miR-4753-3p, hsa-miR-3135b, hsa-miR-217-5p, hsa-miR-4769-3p, hsa-miR-6850-3p, hsa-miR-1260b, hsa-miR-6081, hsa-miR-3681-3p, hsa-miR-6775-5p, hsa-miR-6780b-3p, hsa-miR-5692b, hsa-miR-129-5p, hsa-miR-575, hsa-miR-3198, hsa-miR-4695-5p, hsa-miR-4290, hsa-miR-3910, hsa-miR-24-3p, hsa-miR-3934-5p, hsa-miR-31-5p, hsa-miR-25-5p, hsa-miR-6840-3p, hsa-let-7e-5p, hsa-miR-4704-5p,
hsa-miR-4301, hsa-miR-1250-5p, hsa-miR-5002-5p, hsa-miR-3170, hsa-miR-1343-5p, hsa-miR-193a-3p, hsa-miR-4768-3p, hsa-miR-1251-5p, hsa-miR-4662a-5p, hsa-miR-502-5p, hsa-miR-1207-5p, hsa-miR-4722-3p, hsa-miR-148a-3p, hsa-miR-3909, hsa-miR-6511b-5p, hsa-miR-4264, hsa-miR-92a-1-5p, hsa-miR-339-5p, hsa-miR-6772-3p, hsa-miR-3617-5p, hsa-miR-6747-3p, hsa-miR-6791-3p, hsa-miR-7977, hsa-miR-544b, hsa-miR-4287,
hsa-miR-4689, hsa-miR-548c-3p, hsa-miR-7706, hsa-miR-4676-5p, hsa-miR-1279, hsa-miR-4448, hsa-miR-3529-3p, hsa-miR-17-3p, hsa-miR-4708-5p, hsa-miR-335-5p, hsa-miR-6507-3p, hsa-miR-8082, hsa-miR-551b-3p, hsa-miR-455-3p, hsa-miR-4446-5p, hsa-miR-6074, hsa-miR-337-3p, hsa-miR-6810-5p, hsa-miR-4715-3p, hsa-miR-1224-3p, hsa-miR-210-5p, hsa-miR-4782-3p, hsa-miR-939-5p, hsa-miR-15b-5p, hsa-miR-203a-3p,
hsa-miR-6780b-5p, hsa-miR-222-3p, hsa-miR-7111-5p, hsa-miR-7114-3p, hsa-miR-6885-5p, hsa-miR-204-5p, hsa-miR-4253, hsa-miR-1180-5p, hsa-miR-377-5p, hsa-miR-6793-3p, hsa-miR-4285, hsa-miR-3689b-3p, hsa-miR-939-3p, hsa-miR-3609, hsa-miR-8056, hsa-miR-510-5p, hsa-miR-3692-5p, hsa-miR-585-3p, hsa-miR-300, hsa-miR-4525, hsa-miR-6758-5p, hsa-miR-4505, hsa-miR-662, hsa-miR-4667-3p, hsa-miR-5008-5p,
hsa-miR-215-5p, hsa-miR-4667-5p, hsa-miR-5195-3p, hsa-miR-1255b-5p, hsa-miR-302c-5p, hsa-miR-5690, hsa-miR-3662, hsa-miR-6512-5p, hsa-miR-1257, hsa-miR-3674, hsa-miR-4781-3p, hsa-miR-184, hsa-miR-1321, hsa-miR-6760-3p, hsa-miR-4438, hsa-miR-125b-5p, hsa-miR-484, hsa-miR-579-3p, hsa-miR-505-5p, hsa-miR-548ah-3p, hsa-miR-4683, hsa-miR-383-3p, hsa-miR-382-5p, hsa-miR-5685, hsa-miR-548bb-3p,
hsa-miR-4668-5p, hsa-miR-6860, hsa-miR-3190-5p, hsa-miR-4488, hsa-miR-6739-5p, hsa-miR-2467-5p, hsa-miR-7846-3p, hsa-miR-6872-3p, hsa-miR-3158-3p, hsa-miR-181c-5p, hsa-miR-548g-5p, hsa-miR-5580-5p, hsa-miR-8057, hsa-miR-6748-3p, hsa-miR-1249-5p, hsa-miR-5010-5p, hsa-miR-489-3p, hsa-miR-4793-3p, hsa-miR-4516, hsa-miR-3196, hsa-miR-4476, hsa-miR-4716-3p, hsa-miR-6887-3p, hsa-miR-6778-3p, hsa-miR-6780a-5p,
hsa-miR-3144-5p, hsa-miR-760, hsa-miR-148b-3p, hsa-miR-1-3p, hsa-miR-4693-3p, hsa-miR-4736, hsa-miR-488-3p, hsa-miR-4327, hsa-miR-143-5p, hsa-miR-8062, hsa-miR-4294, hsa-miR-6855-5p, hsa-miR-4283, hsa-miR-4760-3p, hsa-miR-4257, hsa-miR-524-5p, hsa-miR-661, hsa-miR-365b-5p, hsa-miR-208b-3p, hsa-miR-5688, hsa-miR-148a-5p, hsa-miR-6870-3p, hsa-miR-548f-5p, hsa-miR-3163, hsa-miR-4697-5p,
hsa-let-7a-5p, hsa-miR-3926, hsa-miR-6515-3p, hsa-miR-506-3p, hsa-miR-4696, hsa-miR-6720-5p, hsa-miR-93-5p, hsa-miR-6514-3p, hsa-miR-1237-3p, hsa-miR-4308, hsa-miR-6804-5p, hsa-miR-6089, hsa-miR-3124-3p, hsa-miR-3616-5p, hsa-miR-26b-5p, hsa-miR-1207-3p, hsa-miR-6866-3p, hsa-miR-96-3p, hsa-miR-19a-3p, hsa-miR-6130, hsa-miR-146a-5p, hsa-miR-6088, hsa-miR-6868-3p, hsa-miR-6891-5p, hsa-miR-181a-5p,
hsa-miR-6752-3p, hsa-miR-1976, hsa-miR-548d-3p, hsa-miR-5700, hsa-miR-4274, hsa-miR-4687-3p, hsa-miR-451b, hsa-miR-93-3p, hsa-miR-103a-2-5p, hsa-miR-664a-3p, hsa-miR-122-5p, hsa-miR-4457, hsa-miR-548aj-5p, hsa-miR-4634, hsa-miR-6845-3p, hsa-miR-508-3p, hsa-miR-4282, hsa-miR-6862-5p, hsa-miR-4325, hsa-miR-548x-5p, hsa-miR-6834-5p, hsa-miR-3934-3p, hsa-miR-6797-5p, hsa-miR-6828-5p, hsa-miR-500a-3p,
hsa-miR-3151-3p, hsa-miR-3613-3p, hsa-miR-4430, hsa-miR-4434, hsa-miR-3925-3p, hsa-miR-1200, hsa-miR-4299, hsa-miR-424-5p, hsa-miR-1304-3p, hsa-miR-6892-3p, hsa-miR-219a-5p, hsa-miR-4433a-3p, hsa-miR-186-5p, hsa-miR-301b-3p, hsa-miR-6880-5p, hsa-miR-6801-3p, hsa-miR-185-5p, hsa-miR-6501-3p, hsa-miR-589-5p, hsa-miR-5696, hsa-miR-6514-5p, hsa-miR-1234-3p, hsa-miR-3672, hsa-miR-423-5p, hsa-miR-548u,
hsa-miR-4450, hsa-miR-5586-3p, hsa-miR-1203, hsa-miR-1250-3p, hsa-miR-6781-3p, hsa-miR-1287-5p, hsa-miR-5001-5p, hsa-miR-4726-5p, hsa-miR-2110, hsa-miR-485-5p, hsa-miR-3125, hsa-miR-4733-3p, hsa-miR-2277-3p, hsa-miR-4716-5p, hsa-miR-627-3p, hsa-miR-149-3p, hsa-miR-4474-5p, hsa-miR-548b-3p, hsa-miR-3167, hsa-miR-660-3p, hsa-miR-6832-5p, hsa-miR-6799-5p, hsa-miR-216a-3p, hsa-miR-6506-3p, hsa-miR-27a-3p,
hsa-miR-34b-3p, hsa-miR-6511a-3p, hsa-miR-466, hsa-miR-4279, hsa-miR-221-5p, hsa-miR-33a-5p, hsa-miR-5004-3p, hsa-miR-670-5p, hsa-miR-487b-3p, hsa-miR-30e-5p, hsa-miR-450b-5p, hsa-miR-4797-5p, hsa-miR-4745-5p, hsa-miR-548az-5p, hsa-miR-7150, hsa-miR-6839-5p, hsa-miR-101-3p, hsa-miR-132-3p, hsa-miR-1233-5p, hsa-miR-4468, hsa-miR-515-5p, hsa-miR-646, hsa-miR-8086, hsa-miR-873-3p, hsa-miR-130a-3p,
hsa-miR-6165, hsa-miR-6715b-3p, hsa-miR-589-3p, hsa-miR-6851-5p, hsa-miR-1275, hsa-miR-2115-3p, hsa-miR-6124, hsa-miR-3065-5p, hsa-miR-1251-3p, hsa-miR-1228-3p, hsa-miR-1243, hsa-miR-4664-5p, hsa-miR-128-3p, hsa-miR-6829-3p, hsa-miR-7845-5p, hsa-miR-6129, hsa-miR-423-3p, hsa-miR-3652, hsa-miR-641, hsa-miR-301a-3p, hsa-miR-7161-5p, hsa-miR-30b-5p, hsa-miR-4484, hsa-miR-6867-3p, hsa-miR-4719,
hsa-miR-676-5p, hsa-miR-4780, hsa-miR-486-3p, hsa-miR-4306, hsa-miR-6080, hsa-miR-765, hsa-miR-5189-5p, hsa-miR-4726-3p, hsa-miR-513c-3p, hsa-miR-1296-5p, hsa-miR-4763-3p, hsa-miR-3180-5p, hsa-miR-30c-5p, hsa-miR-2467-3p, hsa-miR-3187-5p, hsa-miR-204-3p, hsa-miR-557, hsa-miR-3121-5p, hsa-miR-374c-5p, hsa-miR-623, hsa-miR-7113-3p, hsa-miR-30c-2-3p, hsa-miR-1915-5p, hsa-miR-3191-3p, hsa-miR-5011-5p,
hsa-miR-124-3p, hsa-miR-216a-5p, hsa-miR-4263, hsa-miR-3187-3p, hsa-miR-6846-5p, hsa-miR-3671, hsa-miR-10a-5p, hsa-miR-7106-5p, hsa-miR-642a-5p, hsa-miR-4478, hsa-miR-195-3p, hsa-miR-1289, hsa-miR-411-5p, hsa-miR-18a-3p, hsa-miR-548aj-3p, hsa-miR-6858-3p, hsa-miR-6516-5p, hsa-miR-4453, hsa-miR-1290, hsa-miR-5000-3p, hsa-miR-6826-3p, hsa-miR-8055, hsa-miR-224-5p, hsa-miR-5090, hsa-miR-3622b-5p,
hsa-miR-378j, hsa-miR-548ah-5p, hsa-miR-3192-3p, hsa-miR-4784, hsa-miR-1205, hsa-miR-6875-5p, hsa-miR-505-3p, hsa-miR-3689c, hsa-miR-6801-5p, hsa-miR-5694, hsa-miR-7154-3p, hsa-miR-5010-3p, hsa-miR-873-5p, hsa-miR-7156-3p, hsa-miR-4508, hsa-miR-4723-5p, hsa-miR-519c-3p, hsa-miR-4718, hsa-miR-141-3p, hsa-miR-6883-5p, hsa-miR-4756-3p, hsa-miR-6738-5p, hsa-miR-506-5p, hsa-miR-1285-3p, hsa-miR-513a-3p,
hsa-miR-7161-3p, hsa-miR-6719-3p, hsa-miR-495-5p, hsa-miR-3680-3p, hsa-miR-1245b-3p, hsa-miR-499a-5p, hsa-miR-92a-2-5p, hsa-miR-320e, hsa-miR-532-3p, hsa-miR-655-3p, hsa-miR-363-3p, hsa-miR-4651, hsa-miR-6512-3p, hsa-miR-221-3p, hsa-miR-2682-3p, hsa-miR-6785-5p, hsa-miR-3666, hsa-miR-6788-5p, hsa-miR-31-3p, hsa-miR-6766-5p, hsa-miR-4804-3p, hsa-miR-338-3p, hsa-miR-4252, hsa-miR-635, hsa-miR-3120-3p,
hsa-miR-7107-5p, hsa-miR-2054, hsa-miR-6769a-3p, hsa-miR-3972, hsa-miR-1197, hsa-miR-3913-5p, hsa-miR-551a, hsa-miR-3140-3p, hsa-miR-373-5p, hsa-miR-4536-5p, hsa-miR-6516-3p, hsa-miR-5580-3p, hsa-miR-7848-3p, hsa-miR-6766-3p, hsa-miR-4711-5p, hsa-miR-4671-5p, hsa-miR-4782-5p, hsa-miR-331-3p, hsa-miR-302a-5p, hsa-miR-1182, hsa-miR-7-5p, hsa-miR-6816-5p, hsa-miR-3913-3p, hsa-miR-3154, hsa-miR-152-3p,
hsa-miR-3199, hsa-miR-16-2-3p, hsa-miR-3148, hsa-miR-125b-2-3p, hsa-miR-92b-5p, hsa-miR-6794-3p, hsa-miR-4652-5p, hsa-miR-4524a-5p, hsa-miR-637, hsa-miR-183-5p, hsa-miR-4463, hsa-miR-4707-3p, hsa-miR-3667-3p, hsa-miR-5699-3p, hsa-miR-6508-3p, hsa-miR-6875-3p, hsa-miR-548av-5p, hsa-miR-345-3p, hsa-miR-125a-5p, hsa-miR-4690-3p, hsa-miR-193a-5p, hsa-miR-4735-3p, hsa-miR-4755-5p, hsa-miR-6856-5p, hsa-miR-371a-5p,
hsa-miR-3122, hsa-miR-616-5p, hsa-miR-3689d, hsa-miR-1914-3p, hsa-miR-4687-5p, hsa-miR-410-3p, hsa-miR-4731-5p, hsa-miR-4271, hsa-miR-6742-3p, hsa-miR-4669, hsa-miR-625-3p, hsa-miR-3157-5p, hsa-miR-1184, hsa-miR-4673, hsa-miR-944, hsa-miR-6810-3p, hsa-miR-17-5p, hsa-miR-4295, hsa-miR-6134, hsa-miR-507, hsa-miR-3144-3p, hsa-miR-624-3p, hsa-miR-5588-3p, hsa-miR-4284, hsa-miR-155-5p,
hsa-miR-450a-1-3p, hsa-miR-5089-5p, hsa-miR-4469, hsa-miR-4755-3p, hsa-miR-3160-3p, hsa-miR-4319, hsa-miR-150-3p, hsa-miR-33b-5p, hsa-miR-3175, hsa-miR-145-5p, hsa-miR-607, hsa-miR-6807-3p, hsa-miR-4643, hsa-miR-6736-5p, hsa-miR-6808-5p, hsa-miR-1288-5p, hsa-miR-454-3p, hsa-miR-2278, hsa-miR-6504-3p, hsa-miR-8485, hsa-miR-1226-3p, hsa-miR-519d-5p, hsa-miR-625-5p, hsa-miR-369-3p, hsa-miR-671-5p,
hsa-miR-6511b-3p, hsa-miR-3612, hsa-miR-4646-5p, hsa-miR-10b-5p, hsa-miR-7160-5p, hsa-miR-4328, hsa-miR-4524b-5p, hsa-miR-4762-3p, hsa-miR-608, hsa-miR-513b-5p, hsa-miR-4781-5p, hsa-miR-6811-5p, hsa-miR-6752-5p, hsa-miR-324-5p, hsa-miR-5703, hsa-miR-2276-3p, hsa-miR-4752, hsa-miR-3180-3p, hsa-miR-5584-5p, hsa-miR-326, hsa-miR-6501-5p, hsa-miR-9-5p, hsa-miR-508-5p, hsa-miR-23b-3p, hsa-miR-190a-3p,
hsa-miR-4779, hsa-miR-6756-5p, hsa-miR-99a-5p, hsa-miR-519b-3p, hsa-miR-520a-5p, hsa-miR-4756-5p, hsa-miR-935, hsa-miR-4511, hsa-miR-6765-5p, hsa-miR-4671-3p, hsa-miR-6832-3p, hsa-miR-1296-3p, hsa-miR-548ae-3p, hsa-miR-6733-5p, hsa-miR-1266-3p, hsa-miR-6086, hsa-miR-205-5p, hsa-miR-10a-3p, hsa-miR-4499, hsa-miR-1304-5p, hsa-miR-6745, hsa-miR-4524a-3p, hsa-miR-4739, hsa-miR-7109-5p, hsa-miR-548h-3p,
hsa-miR-4483, hsa-miR-1228-5p, hsa-miR-6822-3p, hsa-miR-4254, hsa-miR-6079, hsa-miR-650, hsa-miR-6513-5p, hsa-miR-6849-5p, hsa-miR-1468-3p, hsa-miR-3192-5p, hsa-miR-6847-5p, hsa-miR-6825-5p, hsa-miR-29c-5p, hsa-miR-1273h-5p, hsa-miR-195-5p, hsa-miR-6730-5p, hsa-miR-511-3p, hsa-miR-612, hsa-miR-5693, hsa-miR-6859-5p, hsa-miR-3919, hsa-miR-6506-5p, hsa-miR-4538, hsa-miR-208a-3p, hsa-miR-330-5p,
hsa-miR-3141, hsa-miR-4660, hsa-let-7c-5p, hsa-miR-6784-3p, hsa-miR-25-3p, hsa-miR-4747-3p, hsa-miR-6812-3p, hsa-miR-562, hsa-miR-6763-5p, hsa-miR-6727-3p, hsa-miR-548aw, hsa-miR-296-3p, hsa-miR-6502-5p, hsa-miR-4534, hsa-miR-3138, hsa-miR-518e-3p, hsa-miR-3907, hsa-miR-4298, hsa-miR-4720-3p, hsa-miR-548ac, hsa-miR-6873-3p, hsa-miR-499b-5p, hsa-miR-519d-3p, hsa-miR-375-3p, hsa-miR-6127,
hsa-miR-1262, hsa-miR-6715a-3p, hsa-miR-8066, hsa-miR-2113, hsa-miR-5194, hsa-miR-888-5p, hsa-miR-188-3p, hsa-miR-1301-3p, hsa-miR-4794, hsa-miR-5088-3p, hsa-miR-328-5p, hsa-miR-3973, hsa-miR-665, hsa-miR-491-5p, hsa-miR-498-5p, hsa-miR-493-5p, hsa-miR-4665-5p, hsa-miR-4786-5p, hsa-miR-6787-3p, hsa-miR-4728-5p, hsa-miR-146b-5p, hsa-miR-188-5p, hsa-miR-151a-3p, hsa-miR-1827, hsa-miR-4447,
hsa-miR-548s, hsa-miR-4498, hsa-miR-371b-5p, hsa-miR-6782-5p, hsa-miR-542-3p, hsa-miR-6857-5p, hsa-miR-7847-3p, hsa-miR-7151-3p, hsa-miR-3685, hsa-miR-6795-3p, hsa-miR-6873-5p, hsa-miR-4768-5p, hsa-miR-8076, hsa-miR-218-5p, hsa-miR-590-3p, hsa-miR-887-5p, hsa-miR-7703, hsa-miR-5582-3p, hsa-miR-1301-5p, hsa-miR-548x-3p, hsa-miR-1253, hsa-miR-211-5p, hsa-miR-519a-3p, hsa-miR-548j-3p, hsa-miR-892b,
hsa-miR-330-3p, hsa-miR-6842-5p, hsa-miR-4649-3p, hsa-miR-6870-5p, hsa-miR-6894-3p, hsa-miR-3916, hsa-miR-6510-5p, hsa-miR-6890-3p, hsa-miR-582-3p, hsa-miR-3605-5p, hsa-miR-130b-3p, hsa-miR-125a-3p, hsa-miR-374b-3p, hsa-miR-1185-5p, hsa-miR-6878-5p, hsa-miR-1236-3p, hsa-miR-496, hsa-miR-497-5p, hsa-miR-216b-3p, hsa-miR-7113-5p, hsa-miR-877-3p, hsa-miR-340-5p, hsa-miR-323a-3p, hsa-miR-6734-5p, hsa-miR-4700-5p,
hsa-miR-4705, hsa-miR-3145-3p, hsa-miR-6133, hsa-miR-3153, hsa-miR-5681a, hsa-miR-6757-3p, hsa-miR-3133, hsa-miR-106b-5p, hsa-miR-6729-3p, hsa-miR-6729-5p, hsa-miR-4467, hsa-miR-4691-5p, hsa-miR-4530, hsa-miR-4725-3p, hsa-miR-4423-5p, hsa-miR-548z, hsa-miR-1972, hsa-miR-4268, hsa-miR-6835-3p, hsa-miR-6733-3p, hsa-miR-4657, hsa-miR-4640-5p, hsa-miR-4664-3p, hsa-miR-186-3p, hsa-miR-8071,
hsa-miR-4477a, hsa-miR-3156-3p, hsa-miR-6731-5p, hsa-miR-3691-3p, hsa-let-7d-5p, hsa-miR-548ag, hsa-miR-138-5p, hsa-miR-342-5p, hsa-miR-155-3p, hsa-miR-15a-5p, hsa-miR-6792-5p, hsa-miR-4466, hsa-miR-6836-5p, hsa-miR-8054, hsa-miR-181d-5p, hsa-miR-199a-5p, hsa-miR-548k, hsa-miR-622, hsa-miR-4770, hsa-miR-5698, hsa-miR-6774-5p, hsa-miR-3941, hsa-miR-6893-5p, hsa-miR-541-3p, hsa-miR-940,
hsa-miR-29b-1-5p, hsa-miR-4778-3p, hsa-miR-7155-5p, hsa-miR-4685-3p, hsa-miR-6895-3p, hsa-miR-361-5p, hsa-miR-6732-3p, hsa-miR-526b-5p, hsa-miR-5692c, hsa-miR-362-3p, hsa-miR-3714, hsa-miR-664a-5p, hsa-miR-570-5p, hsa-miR-6770-5p, hsa-miR-6721-5p, hsa-miR-519e-5p, hsa-miR-495-3p, hsa-miR-486-5p, hsa-miR-4494, hsa-miR-193b-3p, hsa-miR-139-3p, hsa-miR-3162-3p, hsa-miR-98-5p, hsa-miR-4644, hsa-miR-22-3p,
hsa-miR-6887-5p, hsa-miR-4435, hsa-miR-6833-5p, hsa-miR-3658, hsa-miR-4721, hsa-miR-372-5p, hsa-miR-490-3p, hsa-miR-588, hsa-miR-4710, hsa-miR-4480, hsa-miR-30d-5p, hsa-miR-5007-3p, hsa-miR-483-5p, hsa-miR-192-5p, hsa-miR-3119, hsa-miR-329-3p, hsa-miR-1272, hsa-miR-580-3p, hsa-miR-320a-3p, hsa-miR-6505-5p, hsa-miR-6838-5p, hsa-miR-3173-3p, hsa-miR-548am-3p, hsa-miR-5589-5p, hsa-miR-1248,
hsa-miR-744-5p, hsa-miR-1229-3p, hsa-miR-4324, hsa-miR-6083, hsa-miR-3116, hsa-miR-32-5p, hsa-miR-4487, hsa-miR-577, hsa-miR-6769b-5p, hsa-miR-4701-3p, hsa-miR-4491, hsa-miR-759, hsa-miR-324-3p, hsa-miR-876-5p, hsa-miR-7110-5p, hsa-miR-6884-5p, hsa-miR-4267, hsa-miR-1255a, hsa-miR-1286, hsa-miR-6817-5p, hsa-miR-4760-5p, hsa-miR-6852-5p, hsa-miR-3929, hsa-miR-6794-5p, hsa-miR-450a-2-3p,
hsa-miR-4481, hsa-miR-1264, hsa-miR-4727-5p, hsa-miR-106a-5p, hsa-miR-504-3p, hsa-miR-8064, hsa-miR-92a-3p, hsa-miR-5000-5p, hsa-miR-7153-5p, hsa-miR-512-5p, hsa-miR-3689a-3p, hsa-miR-3180, hsa-miR-4521, hsa-miR-30a-5p, hsa-miR-7-1-3p, hsa-miR-6776-5p, hsa-miR-22-5p, hsa-miR-138-1-3p, hsa-miR-764, hsa-miR-376a-5p, hsa-miR-4645-5p, hsa-miR-1293, hsa-miR-7110-3p, hsa-miR-744-3p, hsa-miR-6809-3p,
hsa-miR-4762-5p, hsa-miR-1206, hsa-miR-181b-5p, hsa-miR-548e-5p, hsa-miR-7851-3p, hsa-miR-7160-3p, hsa-miR-212-5p, hsa-miR-30b-3p, hsa-miR-1825, hsa-miR-3189-3p, hsa-miR-6779-5p, hsa-miR-654-5p, hsa-miR-381-3p, hsa-miR-1202, hsa-miR-149-5p, hsa-miR-27b-3p, hsa-miR-4690-5p, hsa-miR-766-5p, hsa-miR-3150a-3p, hsa-miR-4732-3p, hsa-miR-1303, hsa-miR-675-5p, hsa-miR-216b-5p, hsa-miR-4800-5p, hsa-miR-340-3p,
hsa-miR-4799-5p, hsa-miR-525-5p, hsa-miR-5006-3p, hsa-miR-3117-5p, hsa-miR-3150b-3p, hsa-miR-5009-3p, hsa-miR-4519, hsa-miR-92b-3p, hsa-miR-3179, hsa-miR-552-3p, hsa-miR-151a-5p, hsa-miR-2681-3p, hsa-miR-4309, hsa-miR-374b-5p, hsa-miR-8052, hsa-miR-3975, hsa-miR-6513-3p, hsa-miR-150-5p
